# hsa-miR-1537-5p

Organism: Homo sapiens
Source: DIANA-TarBase v9

Targets supported by HITS-CLIP (10):
- DLX5 (distal-less homeobox 5)
- RNF139 (ring finger protein 139)
- SOX4 (SRY-box transcription factor 4)
- CAMTA1 (calmodulin binding transcription activator 1)
- AMBRA1 (autophagy and beclin 1 regulator 1)
- TMED9 (transmembrane p24 trafficking protein 9)
- RBM5 (RNA binding motif protein 5)
- HMGA1 (high mobility group AT-hook 1)
- DCX (doublecortin)
- HECTD1 (HECT domain E3 ubiquitin protein ligase 1)
